# apobec2

Organism: Homo sapiens
Source: Harmonizome dataset GeneRIF Biological Term Annotations
Set type: biological term
Association: gene-biological term associations from literature-supported statements describing functions of genes
Measurement: association by literature curation

apolipoprotein B mRNA editing enzyme, catalytic polypeptide-like 2.  (NCBI Entrez Gene Database, 10930)

Genes (8):
APOBEC3A, APOBEC3C, AICDA, APOBEC3G, APOBEC3B, APOBEC1, APOBEC2, APOBEC4
